Organism: Homo sapiens
Source: Probes & Drugs

Targets (11):
- FFP: biochemical pActivity 4.3
- CYP2C19 (cytochrome P450 family 2 subfamily C member 19): biochemical pActivity 5.7
- CYP1A2 (cytochrome P450 family 1 subfamily A member 2): biochemical pActivity 4.9
- CYP3A4 (cytochrome P450 family 3 subfamily A member 4): biochemical pActivity 4.8
- ADRB3 (adrenoceptor beta 3): antagonist; biochemical pActivity 7.95; cellular pActivity 6.94
- TSHR (thyroid stimulating hormone receptor): biochemical pActivity 4.4
- TP53 (tumor protein p53): biochemical pActivity 4.6
- ADRB1 (adrenoceptor beta 1): antagonist; biochemical pActivity 7.95; cellular pActivity 7.38
- ADRB2 (adrenoceptor beta 2): antagonist; biochemical pActivity 8.9; cellular pActivity 8.24
- RORC (RAR related orphan receptor C): biochemical pActivity 5.0
- LEF: biochemical pActivity 4.5

Compound: SR59230A
